# GOMF_GLUCURONIDASE_ACTIVITY

Organism: Homo sapiens
Source: MSigDB 2026.2.Hs, GO molecular function

glucuronidase activity

Members (5):
GUSB, HPSE, HYAL2, HYAL3, KL

Exact source: GO:0046574
